Organism: Danio rerio
Source: Gene Ontology annotations
Aspect: molecular function
Evidence codes: IBA biological aspect of ancestor; IEA electronic annotation; ISS sequence or structural similarity

Genes annotated directly (5):
- kdm5bb (lysine demethylase 5Bb): enables, IEA; ISS; IBA
- kdm5ba (lysine demethylase 5Ba): enables, IEA; IBA
- riox1 (ribosomal oxygenase 1): enables, ISS
- kdm5a (lysine demethylase 5A): enables, IEA
- kdm5c (lysine demethylase 5C): enables, IEA; IBA

GO term: histone H3K4me/H3K4me2/H3K4me3 demethylase activity
Catalysis of the removal of a methyl group from a tri, a di or a monomethyl-lysine residue at position 4 of the histone H3 protein. This is a dioxygenase reaction that is dependent on Fe(II) and 2-oxoglutarate.
Identifier: GO:0034647
Synonyms: histone demethylase activity (H3-K4-me3 specific); histone demethylase activity (H3-trimethyl-K4 specific); histone H3-tri/di/monomethyl-lysine-4 demethylase activity
Parent terms: is a 2-oxoglutarate-dependent dioxygenase activity; is a histone H3K4 demethylase activity
